# positive regulation of intracellular lipid transport

Organism: Rattus norvegicus
Source: Gene Ontology annotations
Aspect: biological process
Evidence codes: IEA electronic annotation; ISO sequence orthology

Any process that activates or increases the frequency, rate or extent of the directed movement of lipids within cells.

Genes annotated directly (1):
- Abca12 (ATP binding cassette subfamily A member 12): involved in, IEA; ISO

Further genes annotated to more specific terms (4):
Pparg, Anxa2, Scp2, Ldlrap1

Identifier: GO:0032379
Synonyms: up regulation of intracellular lipid transport; up-regulation of intracellular lipid transport; upregulation of intracellular lipid transport
Parent terms: is a positive regulation of lipid transport; is a regulation of intracellular lipid transport; is a positive regulation of intracellular transport
Regulates: positively regulates intracellular lipid transport
Child terms with annotated genes: positive regulation of intracellular sterol transport (4)
